Relations of Homo sapiens CCDC60 in curated interaction databases, through Pathway Commons

CCDC60 interacts with APP (BioGRID) [PMID 21244100, 21832049]; DCP1B (IntAct/BioGRID) [PMID 28514442, 33961781]; EGFR (BioGRID) [PMID 28065597]; FAM204A (IntAct/BioGRID) [PMID 28514442, 33961781]; FAM32A (IntAct/BioGRID) [PMID 28514442, 33961781]; FBXO7 (BioGRID) [PMID 27503909]; MTUS2 (IntAct/BioGRID) [PMID 25416956, 31515488]; NUDCD2 (BioGRID) [PMID 32665550]; RBM42 (IntAct/BioGRID) [PMID 28514442]; UPF3B (IntAct/BioGRID) [PMID 28514442]; ZNF593 (IntAct/BioGRID) [PMID 28514442].